Relations of Homo sapiens OGT in curated interaction databases, through Pathway Commons (part 1 of 2)

OGT interacts with AAMP (BioGRID) [PMID 32994395]; AARSD1 (BioGRID) [PMID 32994395]; AASS (BioGRID) [PMID 32994395]; ABI1 (BioGRID) [PMID 32994395]; ABI2 (BioGRID) [PMID 32994395]; ABRAXAS1 (BioGRID) [PMID 32994395]; ABRAXAS2 (BioGRID) [PMID 32994395]; ACOX1 (BioGRID) [PMID 32994395]; ACTB (BioGRID) [PMID 32994395]; ACTC1 (BioGRID) [PMID 32994395]; ACTL6A (BioGRID) [PMID 32994395]; ACTR2 (BioGRID) [PMID 22863883]; ACTR3 (BioGRID) [PMID 32994395]; ADARB2 (HPRD) [PMID 17000644]; ADPGK (BioGRID) [PMID 32994395]; ADSL (BioGRID) [PMID 32994395]; AGFG1 (BioGRID) [PMID 22863883, 32994395]; AHCY (IntAct) [PMID 28877994]; AHSA1 (BioGRID) [PMID 32994395]; AK1 (IntAct/BioGRID) [PMID 26496610]; ALAD (BioGRID) [PMID 22863883]; ALDH18A1 (HPRD) [PMID 17000644]; ALDH1A2 (BioGRID) [PMID 32994395]; ALDH1B1 (BioGRID) [PMID 32994395]; ALDH2 (BioGRID) [PMID 32994395].
OGT interacts with ALDH4A1 (BioGRID) [PMID 32994395]; ALDH5A1 (BioGRID) [PMID 32994395]; ALDH6A1 (BioGRID) [PMID 32994395]; ALDH7A1 (BioGRID) [PMID 32994395]; ALDOA (BioGRID) [PMID 32994395]; ALKBH5 (BioGRID) [PMID 32994395]; AMBRA1 (BioGRID) [PMID 30166453]; ANAPC7 (BioGRID) [PMID 32994395]; ANK2 (IntAct) [PMID 26496610]; ANXA11 (BioGRID) [PMID 32994395]; ANXA6 (BioGRID) [PMID 32994395]; ANXA7 (BioGRID) [PMID 32994395]; API5 (BioGRID) [PMID 32994395]; APMAP (BioGRID) [PMID 32994395]; APOH (BioGRID) [PMID 32994395]; AR (IntAct/BioGRID) [PMID 33640491, 34585037, 35785414]; ARHGAP1 (BioGRID) [PMID 32994395]; ARHGAP19 (BioGRID) [PMID 32994395]; ARID5B (HPRD) [PMID 17000644]; ARIH2 (BioGRID) [PMID 32994395]; ARMC6 (BioGRID) [PMID 32994395]; ASCC1 (BioGRID) [PMID 32994395]; ASH2L (IntAct/BioGRID) [PMID 23353889, 23508102, 27705803, 31076518, 34079125, 35831314]; ASPH (BioGRID) [PMID 32994395]; ASXL1 (IntAct/BioGRID) [PMID 26416890, 27705803, 32669118].
OGT interacts with ASXL2 (IntAct/BioGRID) [PMID 26416890, 27705803, 32669118]; ASXL3 (BioGRID) [PMID 32669118]; ATAD3A (BioGRID) [PMID 32994395]; ATF1 (BioGRID) [PMID 32994395]; ATG16L1 (BioGRID) [PMID 30196744]; ATG4B (BioGRID) [PMID 27527864]; ATG5 (BioGRID) [PMID 32994395]; ATIC (BioGRID) [PMID 32994395]; ATL2 (BioGRID) [PMID 32994395]; ATL3 (BioGRID) [PMID 32994395]; ATP1B1 (BioGRID) [PMID 32994395]; ATP1B3 (BioGRID) [PMID 32994395]; ATP5F1A (BioGRID) [PMID 32994395]; ATP5F1B (BioGRID) [PMID 32994395]; ATP6AP1 (BioGRID) [PMID 32994395]; ATXN10 (BioGRID) [PMID 32994395]; ATXN2L (BioGRID) [PMID 32994395]; AURKB (IntAct/BioGRID) [PMID 32707033]; B3GLCT (BioGRID) [PMID 32994395]; B4GAT1 (BioGRID) [PMID 32994395]; BAG1 (BioGRID) [PMID 32994395]; BAIAP2 (BioGRID) [PMID 32994395]; BAP1 (IntAct/BioGRID) [PMID 19615732, 20805357, 24703950, 26416890, 27705803, 32509391 and 3 more]; BCCIP (BioGRID) [PMID 32994395]; BCKDK (HPRD) [PMID 17000644].
OGT interacts with BCLAF1 (BioGRID) [PMID 32994395]; BEND7 (BioGRID) [PMID 32994395]; BIRC5 (BioGRID) [PMID 32994395]; BMI1 (BioGRID) [PMID 28714959]; BOD1L1 (BioGRID) [PMID 35831314]; BRCA1 (BioGRID) [PMID 26831064]; BRD4 (BioGRID) [PMID 32416067]; BSG (BioGRID) [PMID 32994395]; BTG3 (IntAct) [PMID 35914814]; BTRC (IntAct/BioGRID) [PMID 19615732, 25900982]; BYSL (BioGRID) [PMID 32994395]; BZW2 (BioGRID) [PMID 32994395]; C17orf75 (BioGRID) [PMID 32994395]; CAAP1 (BioGRID) [PMID 32994395]; CALR (BioGRID) [PMID 32994395]; CAMK2A (IntAct/BioGRID) [PMID 32707033]; CAMK2B (IntAct/BioGRID) [PMID 32707033]; CAMK2D (IntAct/BioGRID) [PMID 28514442, 32707033]; CAMK2G (IntAct/BioGRID) [PMID 32707033]; CARM1 (IntAct/BioGRID) [PMID 27705803, 33961781]; CARS2 (BioGRID) [PMID 32994395]; CASP8 (BioGRID) [PMID 32994395]; CAT (BioGRID) [PMID 32994395]; CAVIN1 (BioGRID) [PMID 32994395]; CBLL1 (BioGRID) [PMID 32994395].
OGT interacts with CBR1 (BioGRID) [PMID 32994395]; CBS (BioGRID) [PMID 32994395]; CCDC47 (BioGRID) [PMID 32994395]; CCDC77 (BioGRID) [PMID 32994395]; CCDC86 (BioGRID) [PMID 32994395]; CCNB1 (BioGRID) [PMID 32994395]; CCND1 (BioGRID) [PMID 21654808]; CCNF (BioGRID) [PMID 36114006]; CCT2 (IntAct/BioGRID) [PMID 27705803, 32994395]; CCT3 (IntAct/BioGRID) [PMID 27705803, 32994395]; CCT4 (BioGRID) [PMID 32994395]; CCT5 (IntAct/BioGRID) [PMID 27705803, 32994395]; CCT6A (BioGRID) [PMID 32994395]; CCT7 (BioGRID) [PMID 32994395]; CCT8 (BioGRID) [PMID 32994395]; CD2BP2 (BioGRID) [PMID 32994395]; CD40 (IntAct) [PMID 17353931]; CDC123 (BioGRID) [PMID 32994395]; CDC37 (BioGRID) [PMID 32994395]; CDC42EP1 (BioGRID) [PMID 32994395]; CDC5L (BioGRID) [PMID 32994395]; CDC6 (BioGRID) [PMID 32994395]; CDK2 (IntAct/BioGRID) [PMID 17353931]; CDK9 (BioGRID) [PMID 32994395]; CDKAL1 (BioGRID) [PMID 32994395].
OGT interacts with CELF1 (BioGRID) [PMID 32994395]; CENPU (BioGRID) [PMID 32994395]; CENPV (HPRD) [PMID 17000644]; CEP43 (BioGRID) [PMID 32994395]; CEP55 (BioGRID) [PMID 32994395]; CEP57 (BioGRID) [PMID 32994395]; CFTR (IntAct) [PMID 36012204]; CHD2 (HPRD) [PMID 17000644]; CHMP7 (BioGRID) [PMID 32994395]; CHST7 (BioGRID) [PMID 32994395]; CIAO3 (BioGRID) [PMID 35831314]; CIART (IntAct/BioGRID) [PMID 28514442]; CIR1 (BioGRID) [PMID 32994395]; CKAP4 (BioGRID) [PMID 32994395]; CKB (BioGRID) [PMID 32994395]; CKMT1A (BioGRID) [PMID 32994395]; CKMT1B (BioGRID) [PMID 32994395]; CLCC1 (BioGRID) [PMID 32994395]; CLEC16A (BioGRID) [PMID 36538041]; CLN5 (BioGRID) [PMID 32994395]; CLPB (BioGRID) [PMID 32994395]; CLPX (BioGRID) [PMID 32994395]; CNDP2 (BioGRID) [PMID 32994395, 35831314]; CNOT11 (BioGRID) [PMID 32994395]; COIL (BioGRID) [PMID 32994395].
OGT interacts with COP1 (BioGRID) [PMID 37689310]; COPS2 (BioGRID) [PMID 32994395]; COQ8B (BioGRID) [PMID 32994395]; CPSF6 (BioGRID) [PMID 32994395]; CPSF7 (BioGRID) [PMID 32994395]; CREB3 (IntAct/BioGRID) [PMID 26186194, 28514442, 33961781]; CREBBP (BioGRID) [PMID 32238831]; CRKL (BioGRID) [PMID 26344197]; CRTAP (BioGRID) [PMID 32994395]; CSNK1G2 (BioGRID) [PMID 32994395]; CSNK2A1 (BioGRID/HPRD) [PMID 10753899, 16434389]; CSNK2B (BioGRID) [PMID 10753899]; CSTA (IntAct/BioGRID) [PMID 27705803]; CTNND1 (BioGRID) [PMID 26707622, 32994395]; CTSD (BioGRID) [PMID 32994395]; CTTN (IntAct) [PMID 28877994]; CTU1 (DIP) [PMID 21209336]; CTU2 (BioGRID) [PMID 32994395]; CUL3 (BioGRID) [PMID 35563538]; CUL4B (BioGRID) [PMID 34026424]; CWC25 (BioGRID) [PMID 32994395]; CWC27 (BioGRID) [PMID 32994395]; CXADR (BioGRID) [PMID 32994395]; CXXC1 (IntAct/BioGRID) [PMID 23353889, 23508102, 27705803]; CYLD (BioGRID) [PMID 27591049].
OGT interacts with DAPK3 (BioGRID) [PMID 32994395]; DAZAP1 (BioGRID) [PMID 32994395]; DBN1 (BioGRID) [PMID 32994395]; DBNL (BioGRID) [PMID 22863883, 32994395]; DBT (BioGRID) [PMID 32994395]; DCTN2 (BioGRID) [PMID 32994395]; DDAH2 (IntAct/BioGRID) [PMID 26186194, 28514442, 33961781]; DDX17 (BioGRID) [PMID 32994395]; DDX28 (BioGRID) [PMID 32994395]; DDX39B (BioGRID) [PMID 32994395]; DDX3X (BioGRID) [PMID 32994395]; DDX41 (BioGRID) [PMID 32994395]; DDX47 (BioGRID) [PMID 32994395]; DDX5 (BioGRID) [PMID 32994395]; DDX56 (BioGRID) [PMID 32994395]; DDX6 (BioGRID) [PMID 35831314]; DEK (BioGRID) [PMID 32994395]; DHX30 (BioGRID) [PMID 32994395]; DHX9 (BioGRID) [PMID 32994395]; DIDO1 (IntAct/BioGRID) [PMID 27705803, 33961781]; DISC1 (IntAct) [PMID 31413325]; DLD (BioGRID) [PMID 32994395]; DLG3 (BioGRID) [PMID 32994395]; DLST (BioGRID) [PMID 32994395]; DMAP1 (BioGRID) [PMID 32994395].
OGT interacts with DNAJA1 (BioGRID) [PMID 32994395]; DNAJA2 (BioGRID) [PMID 32994395]; DNAJC3 (BioGRID) [PMID 32994395]; DNAJC7 (BioGRID) [PMID 32994395]; DPY30 (IntAct) [PMID 23353889]; DUS1L (BioGRID) [PMID 32994395]; DYNC1LI1 (BioGRID) [PMID 32994395]; DYNC1LI2 (BioGRID) [PMID 32994395]; DYNLL1 (BioGRID) [PMID 35271311]; DYNLL2 (BioGRID) [PMID 35271311]; DYNLT1 (BioGRID) [PMID 26638075]; DYRK1A (BioGRID) [PMID 30979931]; EARS2 (BioGRID) [PMID 32994395]; ECSIT (BioGRID) [PMID 32994395]; EDC3 (BioGRID) [PMID 32994395]; EEF1A1 (BioGRID) [PMID 32994395]; EEF1G (BioGRID) [PMID 32994395]; EFTUD2 (BioGRID) [PMID 28515276]; EGLN3 (BioGRID) [PMID 26972000]; EHD1 (BioGRID) [PMID 32994395]; EIF2AK2 (BioGRID) [PMID 32994395]; EIF2S2 (BioGRID) [PMID 32994395]; EIF3D (BioGRID) [PMID 32994395]; EIF3E (BioGRID) [PMID 32994395]; EIF3F (BioGRID) [PMID 32994395].
OGT interacts with EIF3G (BioGRID) [PMID 32994395]; EIF4A1 (BioGRID) [PMID 32994395]; EIF4G2 (BioGRID) [PMID 32994395]; EIF5 (BioGRID) [PMID 32994395]; ELAVL1 (DIP) [PMID 21209336]; ELOA (BioGRID) [PMID 32994395]; ENO1 (BioGRID) [PMID 32994395]; ERGIC3 (BioGRID) [PMID 32994395]; ERI1 (BioGRID) [PMID 32994395]; ERO1A (BioGRID) [PMID 32994395]; ERO1B (BioGRID) [PMID 32994395]; ESR1 (IntAct/BioGRID) [PMID 31527615]; ESR2 (BioGRID) [PMID 29509190]; ESS2 (BioGRID) [PMID 32994395]; ETF1 (BioGRID) [PMID 32994395]; EWSR1 (BioGRID) [PMID 32994395]; EYA4 (BioGRID) [PMID 28675297]; EZH2 (BioGRID) [PMID 33849069]; FAF2 (BioGRID) [PMID 32994395]; FAM120C (HPRD) [PMID 17000644]; FAM131B (BioGRID) [PMID 32994395]; FAM199X (BioGRID) [PMID 32994395]; FAM98A (BioGRID) [PMID 32994395]; FARSA (BioGRID) [PMID 26344197, 32994395]; FARSB (BioGRID) [PMID 26344197].
OGT interacts with FBXO32 (BioGRID) [PMID 33462405]; FBXW11 (IntAct/BioGRID) [PMID 19615732, 25332235, 25900982]; FDXR (BioGRID) [PMID 32994395]; FEN1 (BioGRID) [PMID 32994395]; FH (BioGRID) [PMID 32994395]; FIBP (IntAct/BioGRID) [PMID 17353931]; FIP1L1 (BioGRID) [PMID 32994395]; FIZ1 (BioGRID) [PMID 32994395]; FKBP10 (BioGRID) [PMID 32994395]; FKBP4 (BioGRID) [PMID 32994395]; FKBP5 (BioGRID) [PMID 32994395]; FKBP8 (BioGRID) [PMID 32994395]; FNTA (BioGRID) [PMID 32994395]; FOXO4 (IntAct/BioGRID) [PMID 19932102]; FTO (BioGRID) [PMID 32994395]; FTSJ3 (BioGRID) [PMID 32994395]; FUBP3 (BioGRID) [PMID 32994395]; FUCA1 (BioGRID) [PMID 32994395]; FUCA2 (BioGRID) [PMID 32994395]; FUS (BioGRID) [PMID 32994395]; G3BP1 (BioGRID) [PMID 32994395]; G3BP2 (BioGRID) [PMID 32994395]; GABPA (BioGRID) [PMID 32994395]; GAPDH (BioGRID) [PMID 32994395]; GART (BioGRID) [PMID 32994395].
OGT interacts with GATA4 (BioGRID) [PMID 35182466]; GATA6 (BioGRID) [PMID 32994395]; GATB (BioGRID) [PMID 32994395]; GBA1 (BioGRID) [PMID 32994395]; GDI1 (BioGRID) [PMID 32994395]; GDI2 (BioGRID) [PMID 32994395]; GIPC1 (BioGRID) [PMID 26344197]; GLA (BioGRID) [PMID 32994395]; GLB1 (BioGRID) [PMID 32994395, 35831314]; GLMN (BioGRID) [PMID 32994395]; GLS (BioGRID) [PMID 32994395]; GLUD1 (BioGRID) [PMID 32994395]; GNL3 (BioGRID) [PMID 32994395]; GON7 (BioGRID) [PMID 22863883]; GORASP2 (BioGRID) [PMID 32994395]; GPATCH4 (BioGRID) [PMID 32994395]; GPKOW (BioGRID) [PMID 32994395]; GPN1 (BioGRID) [PMID 22863883]; GPS1 (BioGRID) [PMID 32994395]; GPT2 (BioGRID) [PMID 32994395]; GRHL1 (IntAct) [PMID 35013237]; GRSF1 (BioGRID) [PMID 32994395]; GRWD1 (BioGRID) [PMID 32994395]; GSK3A (BioGRID) [PMID 32994395, 35271311]; GSK3B (BioGRID/HPRD) [PMID 10753899, 35271311].
OGT interacts with GSS (BioGRID) [PMID 32994395]; GSTM3 (BioGRID) [PMID 32994395]; GSTP1 (BioGRID) [PMID 32994395]; GTF2E1 (BioGRID) [PMID 32994395]; GTF2H1 (BioGRID) [PMID 32994395]; GTF3C5 (BioGRID) [PMID 32994395]; GTPBP3 (BioGRID) [PMID 32994395]; GXYLT1 (BioGRID) [PMID 32994395]; H1-4 (BioGRID) [PMID 32994395]; H2BC3 (BioGRID) [PMID 27248496]; H3-3A (BioGRID) [PMID 36089195]; H3-3B (BioGRID) [PMID 36089195]; H4C1 (BioGRID) [PMID 30804502]; H4C11 (BioGRID) [PMID 30804502]; H4C12 (BioGRID) [PMID 30804502]; H4C13 (BioGRID) [PMID 30804502]; H4C14 (BioGRID) [PMID 30804502]; H4C15 (BioGRID) [PMID 30804502]; H4C16 (BioGRID) [PMID 30804502]; H4C2 (BioGRID) [PMID 30804502]; H4C3 (BioGRID) [PMID 30804502]; H4C4 (BioGRID) [PMID 30804502]; H4C5 (BioGRID) [PMID 30804502]; H4C6 (BioGRID) [PMID 30804502]; H4C8 (BioGRID) [PMID 30804502].
OGT interacts with H4C9 (BioGRID) [PMID 30804502]; HABP4 (BioGRID) [PMID 32994395]; HACD3 (IntAct/BioGRID) [PMID 27705803]; HAPSTR1 (BioGRID) [PMID 35776542]; HARS1 (BioGRID) [PMID 32994395]; HARS2 (BioGRID) [PMID 32994395]; HAUS8 (BioGRID) [PMID 32994395]; HCFC1 (IntAct/BioGRID/HPRD) [PMID 12670868, 20200153, 21285374, 21295698, 22939629, 27705803 and 2 more]; HCFC1R1 (IntAct/BioGRID) [PMID 28514442, 33961781]; HCFC2 (IntAct/BioGRID) [PMID 28514442, 33961781]; HDAC1 (BioGRID) [PMID 32994395, 34709266, 35831314]; HDAC2 (BioGRID) [PMID 35831314]; HDAC5 (BioGRID) [PMID 21081666]; HGH1 (BioGRID) [PMID 32994395]; HIRA (BioGRID) [PMID 27217568]; HIVEP1 (IntAct/BioGRID) [PMID 27705803, 32296183]; HIVEP2 (IntAct/BioGRID) [PMID 27705803]; HMGCS1 (BioGRID) [PMID 32994395]; HNRNPA1 (BioGRID) [PMID 32994395]; HNRNPA2B1 (BioGRID) [PMID 32994395]; HNRNPAB (BioGRID) [PMID 32994395]; HNRNPC (BioGRID) [PMID 32994395]; HNRNPD (BioGRID) [PMID 32994395]; HNRNPDL (BioGRID) [PMID 32994395]; HNRNPF (BioGRID) [PMID 32994395].
OGT interacts with HNRNPH1 (BioGRID) [PMID 32994395]; HNRNPH2 (BioGRID) [PMID 32994395]; HNRNPK (BioGRID) [PMID 32994395]; HNRNPL (BioGRID) [PMID 28611215, 32994395]; HNRNPM (BioGRID) [PMID 32994395]; HNRNPR (BioGRID) [PMID 32994395]; HP1BP3 (BioGRID) [PMID 32994395]; HPX (DIP) [PMID 21209336]; HS2ST1 (BioGRID) [PMID 32994395]; HSP90AA1 (BioGRID) [PMID 32994395, 35831314]; HSP90AB1 (BioGRID) [PMID 32994395]; HSP90B1 (BioGRID) [PMID 32994395]; HSPA13 (BioGRID) [PMID 32994395]; HSPA14 (BioGRID) [PMID 32994395]; HSPA1A (BioGRID) [PMID 32994395]; HSPA1B (BioGRID) [PMID 32994395]; HSPA4 (BioGRID) [PMID 35831314]; HSPA5 (BioGRID) [PMID 32994395, 35831314]; HSPA7 (BioGRID) [PMID 32994395]; HSPA8 (BioGRID) [PMID 27684187, 32994395, 35831314]; HSPA9 (BioGRID) [PMID 32994395]; HSPBP1 (BioGRID) [PMID 22863883]; HSPD1 (IntAct/BioGRID) [PMID 30021884, 32994395]; HTT (IntAct/BioGRID) [PMID 25959826]; HUWE1 (IntAct/BioGRID) [PMID 25147182, 26496610].
OGT interacts with IDE (BioGRID) [PMID 35831314]; IFRD2 (BioGRID) [PMID 32994395]; IGF2BP1 (BioGRID) [PMID 32994395]; IGF2BP2 (BioGRID) [PMID 32994395]; IGF2BP3 (BioGRID) [PMID 32994395]; IK (BioGRID) [PMID 32994395]; IKBIP (BioGRID) [PMID 32994395]; ILF2 (BioGRID) [PMID 32994395]; ILF3 (BioGRID) [PMID 32994395]; ILK (BioGRID) [PMID 32994395]; ILKAP (BioGRID) [PMID 32994395]; IMPDH1 (BioGRID) [PMID 32994395]; IMPDH2 (BioGRID) [PMID 32994395]; INO80B (HPRD) [PMID 17000644]; IPO5 (BioGRID) [PMID 32994395]; IRF3 (BioGRID) [PMID 32994395]; IRF5 (BioGRID) [PMID 32494619]; IRS4 (BioGRID) [PMID 32994395]; IST1 (BioGRID) [PMID 32994395]; ISYNA1 (BioGRID) [PMID 32994395]; JMJD6 (BioGRID) [PMID 32994395]; KANSL1 (IntAct/BioGRID) [PMID 27705803]; KANSL2 (IntAct/BioGRID) [PMID 27705803]; KANSL3 (IntAct/BioGRID) [PMID 27705803, 31881804, 33961781]; KARS1 (BioGRID) [PMID 32994395].
OGT interacts with KAT5 (BioGRID) [PMID 34650217]; KAT6A (BioGRID) [PMID 26416890, 27705803, 32669118]; KAT8 (BioGRID) [PMID 20479123, 35831314]; KATNA1 (BioGRID) [PMID 32994395]; KCMF1 (BioGRID) [PMID 25582440]; KDM1A (BioGRID) [PMID 34709266]; KDM1B (BioGRID) [PMID 25773598]; KDM6A (BioGRID) [PMID 29785026]; KHDRBS1 (BioGRID) [PMID 32994395]; KHDRBS3 (BioGRID) [PMID 32994395]; KIF5B (IntAct/BioGRID) [PMID 26496610]; KLF5 (BioGRID) [PMID 26419610]; KMT2A (IntAct/BioGRID) [PMID 27705803]; KMT2C (BioGRID) [PMID 29785026]; KMT2E (BioGRID) [PMID 26678539]; KNOP1 (BioGRID) [PMID 32994395]; KPNA1 (BioGRID) [PMID 32994395]; KPNA2 (BioGRID) [PMID 32994395]; KPNA3 (BioGRID) [PMID 32994395]; KPNA4 (BioGRID) [PMID 32994395]; KPNA6 (BioGRID) [PMID 32994395]; KPNB1 (BioGRID) [PMID 32994395]; KRR1 (BioGRID) [PMID 32994395]; KRT1 (BioGRID) [PMID 32994395]; KRT10 (BioGRID) [PMID 32994395].
OGT interacts with KRT2 (BioGRID) [PMID 32994395]; KRT8 (BioGRID) [PMID 32994395]; KRT9 (BioGRID) [PMID 32994395]; KSR2 (IntAct/BioGRID) [PMID 32707033]; LACTB (BioGRID) [PMID 32994395]; LAP3 (BioGRID) [PMID 22863883, 32994395]; LARP4B (BioGRID) [PMID 32994395]; LATS1 (BioGRID) [PMID 35941108]; LCN2 (DIP) [PMID 21209336]; LDHB (BioGRID) [PMID 32994395]; LEMD2 (BioGRID) [PMID 32994395]; LENG9 (BioGRID) [PMID 32994395]; LETM1 (BioGRID) [PMID 32994395]; LMAN1 (BioGRID) [PMID 32994395]; LMNA (BioGRID) [PMID 32994395]; LNPK (BioGRID) [PMID 32994395]; LPCAT1 (BioGRID) [PMID 32994395]; LPCAT4 (BioGRID) [PMID 32994395]; LPP (BioGRID) [PMID 22863883]; LRP4 (BioGRID) [PMID 32994395]; LRRFIP2 (BioGRID) [PMID 32994395]; LRRK2 (IntAct) [PMID 31046837]; LSM14A (BioGRID) [PMID 32994395]; LSM14B (BioGRID) [PMID 32994395]; LSR (BioGRID) [PMID 32994395].
OGT interacts with LTV1 (BioGRID) [PMID 32994395]; LUC7L2 (BioGRID) [PMID 32994395]; LUC7L3 (BioGRID) [PMID 32994395]; LYAR (BioGRID) [PMID 32994395]; MAP1A (BioGRID) [PMID 32994395]; MAP7D1 (BioGRID) [PMID 32994395]; MAPT (BioGRID/HPRD) [PMID 12911634, 16434389]; MARS2 (BioGRID) [PMID 32994395]; MAT2A (BioGRID) [PMID 32994395]; MAZ (BioGRID) [PMID 32994395]; MBD5 (BioGRID) [PMID 36180891]; MBD6 (BioGRID) [PMID 36180891]; MCCC2 (BioGRID) [PMID 32994395]; MCRS1 (IntAct/BioGRID) [PMID 27705803]; MDC1 (IntAct/BioGRID) [PMID 29656893]; ME1 (BioGRID) [PMID 32994395]; ME2 (BioGRID) [PMID 32994395]; MEAK7 (BioGRID) [PMID 32994395]; MEN1 (BioGRID) [PMID 23508102, 35831314]; METAP2 (BioGRID) [PMID 32994395]; MFAP1 (BioGRID) [PMID 32994395]; MICU1 (BioGRID) [PMID 32994395]; MIF (BioGRID) [PMID 35271311]; MINPP1 (BioGRID) [PMID 32994395]; MKI67 (IntAct/BioGRID) [PMID 26949251].
OGT interacts with MOB3C (BioGRID) [PMID 37536630]; MOCS3 (DIP) [PMID 21209336]; MPP1 (BioGRID) [PMID 32994395]; MRM3 (BioGRID) [PMID 32994395]; MSTO1 (BioGRID) [PMID 32994395]; MTDH (BioGRID) [PMID 22199357, 32994395]; MYC (IntAct/BioGRID) [PMID 30415952, 35140242]; MYEF2 (BioGRID) [PMID 32994395]; NAE1 (BioGRID) [PMID 32994395]; NAMPT (BioGRID) [PMID 32994395]; NAP1L1 (BioGRID) [PMID 32994395]; NAP1L4 (BioGRID) [PMID 32994395]; NAPA (IntAct) [PMID 28877994]; NAPG (IntAct) [PMID 28877994]; NASP (BioGRID) [PMID 32994395]; NBEAL2 (IntAct) [PMID 29187380]; NCL (BioGRID) [PMID 32994395]; NDUFV1 (BioGRID) [PMID 32994395]; NELFCD (BioGRID) [PMID 32994395]; NFATC1 (IntAct/BioGRID) [PMID 17882263]; NFE2L1 (BioGRID) [PMID 29941490]; NHERF1 (BioGRID) [PMID 32994395]; NISCH (BioGRID) [PMID 32994395]; NKAP (BioGRID) [PMID 32994395]; NOC4L (BioGRID) [PMID 32994395].
OGT interacts with NOLC1 (BioGRID) [PMID 32994395]; NOM1 (BioGRID) [PMID 32994395]; NONO (BioGRID) [PMID 32994395]; NOP53 (BioGRID) [PMID 32994395]; NOP58 (BioGRID) [PMID 32994395]; NPHP3 (IntAct/BioGRID) [PMID 27173435]; NPM1 (BioGRID) [PMID 32994395]; NR2C2 (BioGRID) [PMID 30463901]; NSMCE4A (BioGRID) [PMID 32994395]; NSUN2 (DIP) [PMID 21209336]; NSUN5 (BioGRID) [PMID 32994395]; NSUN6 (BioGRID) [PMID 32994395]; NT5DC1 (BioGRID) [PMID 32994395]; NTRK1 (BioGRID) [PMID 25921289]; NUDC (BioGRID) [PMID 32994395]; NUF2 (BioGRID) [PMID 32994395]; NUFIP1 (BioGRID) [PMID 32994395]; NUFIP2 (BioGRID) [PMID 32994395]; NUMA1 (BioGRID) [PMID 35271311]; NUP214 (BioGRID) [PMID 35271311]; NUP50 (BioGRID) [PMID 32994395]; NUP54 (BioGRID) [PMID 32994395]; NUP62 (IntAct/BioGRID) [PMID 10753899, 16434389, 21516116]; NUP62CL (IntAct/BioGRID/HPRD) [PMID 16189514, 25416956, 26871637, 33961781]; NUSAP1 (BioGRID) [PMID 32994395].
OGT interacts with NXF1 (BioGRID) [PMID 22658674]; NXN (BioGRID) [PMID 32994395]; OAT (BioGRID) [PMID 32994395]; OCLN (BioGRID) [PMID 32994395]; OGA (IntAct/BioGRID) [PMID 16434389, 16505006, 27705803]; OLA1 (BioGRID) [PMID 32994395]; OXCT1 (BioGRID) [PMID 32994395]; OXSR1 (BioGRID) [PMID 32994395]; P3H1 (BioGRID) [PMID 22863883]; P3H4 (BioGRID) [PMID 32994395]; P4HA1 (BioGRID) [PMID 32994395]; P4HA2 (BioGRID) [PMID 32994395]; P4HB (BioGRID) [PMID 32994395]; PA2G4 (BioGRID) [PMID 32994395]; PABPC1 (BioGRID) [PMID 32994395]; PABPC4 (BioGRID) [PMID 32994395]; PABPN1 (BioGRID) [PMID 32994395]; PACSIN3 (BioGRID) [PMID 32994395]; PAFAH1B2 (BioGRID) [PMID 26344197]; PAGE4 (BioGRID) [PMID 32698014]; PAIP1 (BioGRID) [PMID 32994395]; PAK2 (BioGRID) [PMID 32994395]; PALS2 (BioGRID) [PMID 32994395]; PARD6B (BioGRID) [PMID 32994395]; PARP1 (BioGRID) [PMID 32994395].
OGT interacts with PARP12 (HPRD) [PMID 17000644]; PARVA (BioGRID) [PMID 32994395]; PCBP1 (BioGRID) [PMID 32994395]; PCBP2 (BioGRID) [PMID 32994395]; PCGF2 (BioGRID) [PMID 32994395]; PCGF6 (BioGRID) [PMID 32994395]; PCYOX1 (BioGRID) [PMID 32994395]; PDCD2L (BioGRID) [PMID 32994395]; PDCD4 (BioGRID) [PMID 32994395]; PDCD7 (BioGRID) [PMID 32994395]; PDHX (BioGRID) [PMID 32994395]; PDIA3 (BioGRID) [PMID 32994395]; PDIA5 (BioGRID) [PMID 32994395]; PDIA6 (BioGRID) [PMID 32994395]; PDP1 (BioGRID) [PMID 32994395]; PDS5A (BioGRID) [PMID 31010829]; PDXK (BioGRID) [PMID 26344197]; PEPD (BioGRID) [PMID 35831314]; PEX14 (BioGRID) [PMID 32994395]; PGD (BioGRID) [PMID 32994395]; PGK1 (BioGRID) [PMID 32994395]; PGM1 (BioGRID) [PMID 32994395]; PHAX (BioGRID) [PMID 32994395]; PHC3 (IntAct/BioGRID) [PMID 25416956]; PHF10 (BioGRID) [PMID 32994395].